# uridine kinase activity

Organism: Xenopus laevis
Source: Gene Ontology annotations
Aspect: molecular function
Evidence codes: IEA electronic annotation; ISS sequence or structural similarity

Catalysis of the reaction: ATP + uridine = ADP + UMP.

Genes annotated directly (1):
- uck1.S (uridine-cytidine kinase 1 S homeolog): enables, IEA; ISS

Genes annotated directly: enables, IEA (4):
- uck2.S (uridine-cytidine kinase 2 S homeolog)
- uckl1b.S (uridine-cytidine kinase 1-like 1b S homeolog)
- uckl1.L (uridine-cytidine kinase 1-like 1 L homeolog)
- uck2.L (uridine-cytidine kinase 2 L homeolog)

Identifier: GO:0004849
Synonyms: uridine phosphokinase activity
Parent terms: is a nucleoside kinase activity
